Pds5b (PDS5 cohesin associated factor B)
Mus musculus, TransmiR v3, ChIP-seq

Level 1: binding at a predicted promoter (261):
mmu-mir-669a-5, mmu-mir-7028, mmu-mir-190b, mmu-mir-7049, mmu-mir-7215, mmu-mir-3089, mmu-mir-674, mmu-mir-7006, mmu-mir-501, mmu-mir-374b, mmu-mir-126a, mmu-mir-467a-5, mmu-mir-466f-1, mmu-mir-718, mmu-mir-592, mmu-mir-7012, mmu-mir-297a-4, mmu-mir-7223, mmu-mir-6940, mmu-mir-5616, mmu-mir-1893, mmu-mir-466p, mmu-mir-675, mmu-mir-466c-1, mmu-mir-7218,
mmu-mir-669a-12, mmu-mir-204, mmu-mir-6988, mmu-mir-3059, mmu-mir-128-1, mmu-mir-3102, mmu-mir-5106, mmu-mir-7067, mmu-mir-7676-2, mmu-mir-669b, mmu-mir-3065, mmu-mir-669d-2, mmu-mir-6977, mmu-mir-467a-1, mmu-mir-12184, mmu-mir-26b, mmu-mir-669c, mmu-mir-7118, mmu-mir-6990, mmu-mir-8091, mmu-mir-5133, mmu-mir-6405, mmu-mir-467a-9, mmu-mir-6352, mmu-mir-6516,
mmu-mir-466b-2, mmu-mir-7055, mmu-mir-669n, mmu-mir-466h, mmu-mir-1190, mmu-mir-7226, mmu-mir-7062, mmu-mir-7016, mmu-mir-330, mmu-mir-3971, mmu-mir-467b, mmu-mir-194-2, mmu-mir-6968, mmu-mir-615, mmu-mir-467a-10, mmu-mir-192, mmu-mir-5130, mmu-mir-301b, mmu-mir-467c, mmu-mir-8105, mmu-mir-467a-6, mmu-mir-8100, mmu-mir-680-2, mmu-mir-7652, mmu-mir-6385,
mmu-mir-8112, mmu-mir-466l, mmu-mir-6956, mmu-mir-467a-3, mmu-mir-3074-2, mmu-mir-5113, mmu-mir-6376, mmu-mir-7117, mmu-mir-212, mmu-mir-6936, mmu-mir-7084, mmu-mir-143, mmu-mir-669a-9, mmu-mir-7653, mmu-mir-7066, mmu-mir-8117, mmu-mir-1906-1, mmu-mir-669a-7, mmu-mir-6930, mmu-mir-466m, mmu-mir-497a, mmu-mir-8099-1, mmu-mir-130b, mmu-mir-466b-4, mmu-mir-6946,
mmu-mir-6919, mmu-mir-669a-2, mmu-mir-12201, mmu-mir-3073b, mmu-mir-691, mmu-mir-124b, mmu-mir-669g, mmu-mir-466b-6, mmu-mir-448, mmu-mir-7687, mmu-mir-7064, mmu-mir-467a-4, mmu-mir-466c-2, mmu-mir-669k, mmu-mir-760, mmu-mir-6991, mmu-mir-8109, mmu-mir-6409, mmu-mir-7033, mmu-mir-669m-1, mmu-mir-1963, mmu-mir-449c, mmu-mir-669j, mmu-mir-708, mmu-mir-466i,
mmu-mir-7688, mmu-mir-669p-1, mmu-mir-297a-3, mmu-mir-669m-2, mmu-mir-1264, mmu-mir-6367, mmu-mir-5626, mmu-mir-669f, mmu-mir-505, mmu-mir-219b, mmu-mir-466f-4, mmu-mir-669a-1, mmu-mir-129-1, mmu-mir-9769, mmu-mir-1982, mmu-mir-669a-6, mmu-mir-145a, mmu-mir-466c-3, mmu-mir-9-2, mmu-mir-7080, mmu-mir-218-1, mmu-mir-764, mmu-mir-669d, mmu-mir-770, mmu-mir-3962,
mmu-mir-126b, mmu-mir-669h, mmu-mir-669o, mmu-mir-188, mmu-mir-8116, mmu-mir-669a-4, mmu-mir-669p-2, mmu-mir-3099, mmu-mir-6414, mmu-mir-466n, mmu-mir-1911, mmu-mir-7025, mmu-mir-669a-3, mmu-mir-12206, mmu-mir-187, mmu-mir-193b, mmu-mir-12193, mmu-mir-6951, mmu-mir-466o, mmu-mir-669a-11, mmu-mir-7665, mmu-mir-762, mmu-mir-669i, mmu-mir-139, mmu-mir-8114,
mmu-mir-3569, mmu-mir-7059, mmu-mir-466d, mmu-mir-677, mmu-mir-125b-1, mmu-mir-6353, mmu-mir-6539, mmu-mir-7660, mmu-mir-669e, mmu-mir-500, mmu-mir-1298, mmu-mir-335, mmu-mir-21c, mmu-mir-124-3, mmu-mir-195a, mmu-mir-532, mmu-mir-449b, mmu-mir-7046, mmu-mir-297c, mmu-mir-30c-2, mmu-mir-297b, mmu-mir-297a-2, mmu-mir-467a-8, mmu-mir-6372, mmu-mir-546,
mmu-mir-12200, mmu-mir-365-1, mmu-mir-12199, mmu-mir-7047, mmu-mir-669l, mmu-mir-466b-1, mmu-mir-1928, mmu-mir-421, mmu-mir-467d, mmu-mir-3106, mmu-mir-706, mmu-mir-669a-10, mmu-mir-3552, mmu-mir-467a-7, mmu-mir-467e, mmu-mir-132, mmu-mir-3473c, mmu-mir-7004, mmu-mir-6986, mmu-mir-466b-3, mmu-mir-2861, mmu-mir-6995, mmu-mir-721, mmu-mir-1942, mmu-mir-101c,
mmu-mir-467a-2, mmu-mir-7119, mmu-mir-5112, mmu-mir-466b-5, mmu-mir-7057, mmu-mir-5104b, mmu-mir-466a, mmu-mir-3075, mmu-mir-6387, mmu-mir-3960, mmu-mir-7044, mmu-mir-669a-8, mmu-mir-466b-7, mmu-mir-688, mmu-mir-1903, mmu-mir-466b-8, mmu-mir-466f-3, mmu-mir-211, mmu-mir-6394, mmu-mir-466e, mmu-mir-362, mmu-mir-26a-2, mmu-mir-466g, mmu-mir-504, mmu-mir-1912,
mmu-mir-6537, mmu-mir-9-3, mmu-mir-12192, mmu-mir-449a, mmu-mir-133c, mmu-mir-185, mmu-mir-466f-2, mmu-mir-3473f, mmu-mir-218-2, mmu-mir-6945, mmu-mir-759

Level 2: binding at a promoter supported by high-throughput data (40):
- mmu-let-7a-2
- mmu-mir-100
- mmu-mir-147
- mmu-mir-1896
- mmu-mir-1931
- mmu-mir-193a
- mmu-mir-1957a
- mmu-mir-1962
- mmu-mir-29b-2
- mmu-mir-29c
- mmu-mir-3060
- mmu-mir-3087
- mmu-mir-3108
- mmu-mir-331
- mmu-mir-344i
- mmu-mir-455
- mmu-mir-5132
- mmu-mir-5709
- mmu-mir-6345
- mmu-mir-6538
- mmu-mir-6902
- mmu-mir-6905
- mmu-mir-6907
- mmu-mir-6914
- mmu-mir-6915
- mmu-mir-694
- mmu-mir-6958
- mmu-mir-6966
- mmu-mir-6967-1
- mmu-mir-6967-2
- mmu-mir-6979
- mmu-mir-6999
- mmu-mir-7019
- mmu-mir-7022
- mmu-mir-7023
- mmu-mir-7053
- mmu-mir-7065
- mmu-mir-7225
- mmu-mir-7243
- mmu-mir-874
